Compound: DOLASTATIN-10
Species: Homo sapiens
Database: DGIdb

Targets (16):
- TUBA1A (tubulin alpha 1a): inhibitor; ChEMBL
- TUBB6 (tubulin beta 6 class V): inhibitor; ChEMBL
- TUBB2A (tubulin beta 2A class IIa): inhibitor; ChEMBL, TTD
- TUBA3C (tubulin alpha 3c): inhibitor; ChEMBL
- TUBB2B (tubulin beta 2B class IIb): inhibitor; ChEMBL
- TUBB3 (tubulin beta 3 class III): inhibitor; ChEMBL
- TUBB8 (tubulin beta 8 class VIII): inhibitor; ChEMBL
- TUBB (tubulin beta class I): inhibitor; ChEMBL, TTD
- TUBA3E (tubulin alpha 3e): inhibitor; ChEMBL
- TUB (TUB bipartite transcription factor): TTD
- TUBB4A (tubulin beta 4A class IVa): inhibitor; ChEMBL
- TUBB1 (tubulin beta 1 class VI): inhibitor; ChEMBL
- TUBA4A (tubulin alpha 4a): inhibitor; ChEMBL
- TUBA1C (tubulin alpha 1c): inhibitor; ChEMBL
- TUBA1B (tubulin alpha 1b): inhibitor; ChEMBL
- TUBB4B (tubulin beta 4B class IVb): inhibitor; ChEMBL
